Organism: Homo sapiens
Source: Harmonizome dataset GeneSigDB Published Gene Signatures
Set type: PubMedID
Association: gene-PubMedID associations by PubMedID of publication reporting gene signature
Measurement: association by data aggregation

Genes (14):
CCNA2, CDC20, CDK6, CENPE, CENPF, CHEK1, GARS1, GMPS, KIF23, MAPK1, PCNA, PLK1, RFC4, TTK

Gene set: 11597333-SuppTable5
Study: PMID:11597333
Link: http://genesigdb.org/genesigdb/signaturedetail.jsp?signatureId=11597333-SuppTable5
